gas gangrene
Homo sapiens, Rat Genome Database disease ontology annotations

A commensal bacterial infectious disease that results in infection, located in muscle tissue, has material basis in Clostridium perfringens, which produce gas that becomes trapped in the infected tissue. Gas gangrene usually develops after injuries or surgery. The infection has symptom large blisters, has symptom pain in the infected area, has symptom myonecrosis, has symptom gas production, and has symptom sepsis.

Identifier: DOID:9159
Synonyms: gas bacillus infection; gas gangrenes; myonecrosis
Parent terms: is a commensal bacterial infectious disease; is a muscle tissue disease; is a Clostridium Infections
Evidence codes: IEP expression pattern

Genes annotated directly (1):
- GSN (gelsolin): IEP PMID:9142022
